GCNT3 (Homo sapiens): relations recorded in curated interaction databases

GCNT3 interacts with ACTA2 (BioGRID) [PMID 33961781]; APPBP2 (BioGRID) [PMID 33961781]; ATP11C (BioGRID) [PMID 33961781]; BCKDK (IntAct/BioGRID) [PMID 28514442, 33961781]; CASK (IntAct/BioGRID) [PMID 21988832]; CUL2 (BioGRID) [PMID 33961781]; CUL4B (IntAct/BioGRID) [PMID 28514442]; CXCR4 (IntAct/BioGRID) [PMID 28514442]; DHRSX (IntAct/BioGRID) [PMID 21988832]; FEM1B (BioGRID) [PMID 33961781]; GLRA3 (BioGRID) [PMID 33961781]; HERC1 (IntAct/BioGRID) [PMID 28514442, 33961781]; HNF1A (BIND) [PMID 14988562]; KLHDC2 (BioGRID) [PMID 33961781]; RBM14 (IntAct/BioGRID) [PMID 28514442]; RBM18 (IntAct/BioGRID) [PMID 21988832]; RSPRY1 (IntAct/BioGRID) [PMID 28514442, 33961781]; SNUPN (IntAct/BioGRID) [PMID 21988832]; SORL1 (IntAct/BioGRID) [PMID 28514442, 33961781]; TBC1D15 (BioGRID) [PMID 33961781].